GO term: ribonucleoside monophosphate biosynthetic process
Species: Drosophila melanogaster
Database: Gene Ontology annotations
Description: The chemical reactions and pathways resulting in the formation of a ribonucleoside monophosphate, a compound consisting of a nucleobase linked to a ribose sugar esterified with phosphate on the sugar.
Identifier: GO:0009156
Synonyms: ribonucleoside monophosphate anabolism; ribonucleoside monophosphate biosynthesis; ribonucleoside monophosphate formation; ribonucleoside monophosphate synthesis
Parent terms: is a nucleoside monophosphate biosynthetic process
Child terms with annotated genes: purine ribonucleoside monophosphate biosynthetic process (17); pyrimidine ribonucleoside monophosphate biosynthetic process (8); FMN biosynthetic process (2)
Aspect: biological process
Evidence codes: IEA electronic annotation

Genes annotated directly (1):
- Prps (Phosphoribosyl pyrophosphate synthetase): involved in, IEA

Further genes annotated to more specific terms (27):
- Prat (Phosphoribosylamidotransferase)
- r (rudimentary)
- Rfk (Riboflavin kinase)
- Adss (Adenylosuccinate synthetase)
- ras (raspberry)
- Prat2 (Phosphoribosylamidotransferase 2)
- Rift (Riboflavin transporter)
- Pfas (Phosphoribosylformylglycinamidine synthase)
- Dhod (Dihydroorotate dehydrogenase)
- l(2)k01209 (lethal (2) k01209)
- Aprt (Adenine phosphoribosyltransferase)
- Adk1 (Adenosine kinase 1)
- bur (burgundy)
- r-l (rudimentary-like)
- CG13474 (uncharacterized protein)
- Adk2 (Adenosine kinase 2)
- AMPdeam (AMP deaminase)
- dnk (deoxyribonucleoside kinase)
- su(r) (suppressor of rudimentary)
- CG3788 (uncharacterized protein)
- Adk3 (Adenosine kinase 3)
- Paics (PAICS bifunctional enzyme)
- Uck (Uridine-cytidine kinase)
- Datp (Diadenosine tetraphosphatase)
- Gart (GART trifunctional enzyme)
- CG11089 (uncharacterized protein)
- Adsl (Adenylosuccinate lyase)
